# DDX41

Organism: Homo sapiens
Source: Enrichr library BioPlex 2017
Set type: proteins that physically interact with the named protein or belong to its complex
Resource: http://bioplex.hms.harvard.edu/

Genes (10):
CSNK2A2, CSNK2A1, SIN3A, NOS1AP, ANKRD50, RNPS1, PNN, BRMS1L, NKAP, SRRM2
